Organism: Drosophila melanogaster
Source: Alliance of Genome Resources curated wild-type expression

Genes expressed here (4):
- rst (roughest): (pharate adult stage P9, immunohistochemistry) PMID:17350579
- stan (starry night): (pharate adult stage P9, immunohistochemistry) PMID:17350579
- Vmat (Vesicular monoamine transporter): (pharate adult stage, immunohistochemistry) PMID:16189511
- kirre (kin of irre): (pharate adult stage P14, in situ reporter) PMID:17350579; (pharate adult stage P12, in situ reporter) PMID:17350579; 12 more

Structure: medulla layer M4
Fourth most lateral layer of the medulla. It corresponds to the narrow layer between the proximal end of lamina neuron L3 and the distal border of lamina neuron L1's proximal arborization (Takemura et al., 2008).
Identifier: FBbt:00003753
Synonyms: L4 layer; medulla layer 4; stratum M4
Parent terms: is a medulla layer; part of outer medulla
